Cell type: AFP_ALB positive cells, Placenta
Species: Homo sapiens
Database: ScType database
Tissue: Placenta

Expressed markers (15):
- AFP (alpha fetoprotein)
- AHSG (alpha 2-HS glycoprotein)
- ALB (albumin)
- APOA2 (apolipoprotein A2)
- APOB (apolipoprotein B)
- APOC3 (apolipoprotein C3)
- F2 (coagulation factor II, thrombin)
- FABP1 (fatty acid binding protein 1)
- ITIH2 (inter-alpha-trypsin inhibitor heavy chain 2)
- MAT1A (methionine adenosyltransferase 1A)
- SERPINA10 (serpin family A member 10)
- SERPINA4 (serpin family A member 4)
- SERPINC1 (serpin family C member 1)
- SLC2A2 (solute carrier family 2 member 2)
- SLC38A3 (solute carrier family 38 member 3)
